EEA1 (early endosome antigen 1)
Homo sapiens, TransmiR v3, ChIP-seq

Level 1: binding at a predicted promoter (20):
hsa-mir-10396a, hsa-mir-12136, hsa-mir-1302-10, hsa-mir-1302-3, hsa-mir-153-1, hsa-mir-2467, hsa-mir-340, hsa-mir-3648-2, hsa-mir-4440, hsa-mir-4441, hsa-mir-4485, hsa-mir-4793, hsa-mir-486-1, hsa-mir-626, hsa-mir-6728, hsa-mir-6752, hsa-mir-6835, hsa-mir-6859-2, hsa-mir-7-3, hsa-mir-7161

Level 2: binding at a promoter supported by high-throughput data (20):
hsa-mir-1253 hsa-mir-1292 hsa-mir-2909 hsa-mir-3662 hsa-mir-3680-1 hsa-mir-4503 hsa-mir-4644 hsa-mir-4707 hsa-mir-4727 hsa-mir-4774 hsa-mir-4782 hsa-mir-5000 hsa-mir-5001 hsa-mir-5089 hsa-mir-558 hsa-mir-6070 hsa-mir-6512 hsa-mir-6859-3 hsa-mir-6866 hsa-mir-762
